Excessive Tearing
Homo sapiens, Harmonizome dataset DisGeNET Gene-Disease Associations

Link: https://www.disgenet.org/browser/0/1/0/C0152227
Set type: disease
Association: gene-disease associations curated from genetic association studies
Measurement: genetic association by data aggregation from genome-wide association and other genetic association studies

Genes (24):
NOP10 ADRB2 COL17A1 SDHD NHP2 DCPS NLRP3 LRP1 IGSF3 HLA-DRB1 ARSD SLURP1 SEMA4A OCLN PLG TRPM8 TINF2 DKC1 IRX5 KRT12 KRT3 MOXD1 ANKRD11 OVOL2
